Organism: Macaca mulatta
Source: Gene Ontology annotations
Aspect: biological process
Evidence codes: IEA electronic annotation

Genes annotated directly (3):
- SEPSECS (Sep (O-phosphoserine) tRNA:Sec (selenocysteine) tRNA synthase): involved in, IEA
- SARS2 (seryl-tRNA synthetase 2, mitochondrial): involved in, IEA
- SARS1 (seryl-tRNA synthetase 1): involved in, IEA

GO term: conversion of seryl-tRNAsec to selenocys-tRNAsec
The modification process that results in the conversion of serine, carried by a specialized tRNA(ser) (which can read a UGA anticodon), to selenocysteine.
Identifier: GO:0001717
Parent terms: is a charged-tRNA amino acid modification
